sulfur amino acid metabolic process
Arabidopsis thaliana, Gene Ontology annotations

The chemical reactions and pathways involving amino acids containing sulfur.

Identifier: GO:0000096
Synonyms: sulfur amino acid metabolism; sulphur amino acid metabolic process; sulphur amino acid metabolism
Parent terms: is a sulfur compound metabolic process; is a carboxylic acid metabolic process
Child terms with annotated genes: sulfur amino acid biosynthetic process (31); sulfur amino acid catabolic process (4); L-methionine metabolic process (29); homocysteine metabolic process (16)
Aspect: biological process
Evidence codes: IEA electronic annotation; IMP mutant phenotype

Genes annotated directly (3):
- EDA9 (D-3-phosphoglycerate dehydrogenase): acts upstream of or within, IMP PMID:30787133
- PSP (3-phosphoserine phosphatase): acts upstream of or within, IMP PMID:30787133
- THFS (10-formyltetrahydrofolate synthetase): involved in, IEA

Further genes annotated to more specific terms (48):
ARD4, AT1G33320, AT1G50110, HMT2, LCD, HSK, CS26, SERAT2;2, OASA2, MS3, ATB' GAMMA, AT1G55880, MTK, AK-HSDH I, MS2, CYSC1, SERAT3;2, HOG1, OASA1, ATSERAT3;1, HMT-1, CYSD2, HMT3, MTN1, DES1,
CYSD1, SAHH2, MTHFR2, ATMS1, MGL, MTO3, AT2G05830, AK-HSDH II, ATARD2, OASC, AT3G26115, AT5G53850, MTHFR1, ROC4, SERAT1;1, CBL, CPNIFS, MTO1, OASB, ARD1, SERAT2;1, ARD3, AT4G34840
